Transcription factor: ZSCAN5A (zinc finger and SCAN domain containing 5A)
Species: Homo sapiens
Database: ChEA3 tissue library, pancreas
Content: genes co-expressed with the factor in samples of this tissue

Co-expressed genes (300):
HNRNPA1P54, INO80C, CCDC27, DNAAF4, RP11-74M13.4, RPL23AP82, C12orf60, MTO1, C12orf76, CYP4F8, CFAP92, CTCFL, ZNF200, GLIPR1L2, KHDC1, RP5-1000K24.2, KIAA2012, ALG9, LECT2, SYNPO2L, GSTO2, KIR3DX1, SPATA31A7, KLHL33, MGAT4C,
RYR3, ZNF426, CCDC127, RP5-1063M23.3, RP11-307A17.2, CYB5R5, CA5A, CMSS1, SLC27A5, CICP11, PLEKHD1, NTRK3, PPP5D1P, ALG11, ZNF470, RP11-169L17.3, MCF2L2, SLC2A5, SLC14A2, CECR7, AGBL1, CYB5R4, KCNV1, AC008132.13, STK33,
KLRD1, GOLGA6L22, NOS2P3, HYKK, KCNG4, PRDM9, CDH8, TMEM192, CLN5, SLC22A25, ZKSCAN3, SAG, ZBTB8B, TPH2, FAM221A, CACNB4, ZNF670-ZNF695, MYO15A, GALR1, KLF8, KCNB1, TEX9, SLCO1A2, TTC34, KIF6,
GADL1, C4BPB, DYNAP, RNFT2, SMAD2, CAPS2, SFTPB, HLA-L, ACBD7, SRARP, FGF13, OR11A1, MTRFR, PATE4, ZNF788P, SLC24A4, OR7E94P, CCDC125, RP11-402K9.1, ERVW-1, TVP23A, GRM6, PXMP4, HELB, GRIN2B,
CHP2, AKR1B15, MRPS5, POU2AF1, NEGR1, KYNU, SIGLEC8, RP11-10O17.1, ANKRD20A19P, ZNF562, SUCLG2P4, HTRA4, SPMIP8, TOGARAM2, TTC7B, LRRTM4, ZNF19, CCDC30, MPP4, AC008072.1, ST8SIA5, ZAN, IGFL4, SHC4, LPO,
CFAP69, GOLGA8R, TBC1D29P, APOL4, ADH4, MED9, RP11-726G1.1, SLC1A6, ACSM2A, KRT42P, ZNF519, GOLGA2P11, PCDHA4, ANKLE1, DNAH11, SIAH3, CNGB1, TAF1L, AL023806.1, CCDC122, LINC02898, SPATA31E2P, EPS15P1, AP4S1, FGGY,
RP11-9J18.1, GSTZ1, RGR, REXO1L1P, RDH16, USP17L2, CHRNA7, CATSPERG, DNM1P34, CCL16, WDR89, PLA2G4D, OLA1P3, ACSM5P1, RP11-124L9.2, WTIP, LILRB5, RPL3L, FPGT-TNNI3K, ABCD1P2, SHISA9, RILPL2, EFCAB12, LINC00680, RP11-12A20.6,
NOBOX, CEP43, DLGAP2, BX004987.1, ABCA9, CYP4A11, ACOT11, AC009299.4, CPN2, RP11-104C4.2, CT476828.20, RPS6KA5, ROCK1P1, ABCA13, TMC2, PATE2, USP17L23, ELOC, B4GALNT2, ZC3H11D, FYB2, CSPG4P12, SMG1P7, RP11-395L14.13, DRC8,
CFAP74, DLEU1, RP11-432M8.5, CT476828.21, CT476828.5, USP6, ARHGAP28, USP17L7, L2HGDH, DNM1P51, POTEC, LMAN1L, CRYBB2P1, KATNAL2, HERC2P4, SRD5A1, FERRY3, HLA-DQA1, KIN, RP11-822E23.6, PTCHD1, SLC7A15P, ZNF675, DUX4L26, METTL6,
FAM90A2P, LGSN, FAM186A, FTO, PRDM7, CRX, XKR5, OR9G3P, FAM182B, ZNF667, RP11-536C10.21, ZNF646P1, BCRP3, GOSR1, GPALPP1, POLR1HASP, MOBP, ACSBG1, DMRTC2, HAMP, MYCLP2, WDPCP, SULT1C5P, ABCA6, LRTM2,
CDKL5, LILRB4, COL20A1, TSEN2, TPCN2, FAM47E, STAC2, SPATA31E1, RP11-455G16.1, PTPRVP, LINC00933, ZNF549, KCNE1, ACSM2B, UTS2B, AZGP1P1, NPAP1P4, OR14C36, USP17L15, NANOG, SPATA31A3, CCDC144NL, C4orf36, PCSK5, KCTD19,
RBFOX3, PDE12, GTF2IP7, SLC35D4, CASP10, TPD52L1, SPATA31C1, TCP10L3, XKR4, KCNN2, TCAF2, BCRP2, FER1L5, MOXD2P, PLA2G2F, KLK3, SIRPB1, SPATA31B1P, AC105342.1, PDE6A, OTOG, ANTXRL, SIAH1, CLUHP11, FEM1A
